tRNA stabilization
Homo sapiens, Gene Ontology annotations

Prevention of degradation of tRNA molecules.

Identifier: GO:0036416
Parent terms: is a regulation of tRNA stability; is a RNA stabilization; is a negative regulation of tRNA catabolic process
Aspect: biological process
Evidence codes: IDA direct assay; IEA electronic annotation; ISS sequence or structural similarity

Genes annotated directly (4):
- METTL1 (methyltransferase 1, tRNA methylguanosine): involved in, IDA PMID:36599982; IDA PMID:36599985
- NSUN2 (NOP2/Sun RNA methyltransferase 2): involved in, ISS
- RNH1 (ribonuclease/angiogenin inhibitor 1): involved in, IDA PMID:23843625
- TRDMT1 (tRNA aspartic acid methyltransferase 1): involved in, ISS; IEA
